polymeric immunoglobulin receptor activity
Bos taurus, Gene Ontology annotations

Combining with a J-chain-containing polymeric immunoglobulin of the IgA or IgM isotypes via the Fc region, and transmitting the signal from one side of the membrane to the other to initiate a change in cell activity.

Identifier: GO:0001792
Parent terms: is a immunoglobulin receptor activity
Aspect: molecular function
Evidence codes: IEA electronic annotation

Genes annotated directly (1):
- PIGR (polymeric immunoglobulin receptor): enables, IEA
